gout
Homo sapiens, Harmonizome dataset GAD Gene-Disease Associations

Hereditary metabolic disorder characterized by recurrent acute arthritis, hyperuricemia and deposition of sodium urate in and around the joints, sometimes with formation of uric acid calculi. (Experimental Factor Ontology, EFO_0004274)

Set type: disease
Association: gene-disease associations curated from genetic association studies
Measurement: genetic association by data aggregation from genome-wide association and other genetic association studies

Genes (32):
SLC22A12, IL1B, SLC17A3, SLC22A11, GCKR, PRKG2, GRIK2, CNTLN, IL4, TNF, ASIC2, SLC16A9, SLC17A1, ABCG2, PDZK1, SF1, TLL1, APOA1, SLC2A9, CARMIL1, RASGRP2, AGBL4, SLC17A2, PYGM, MAP4K2,
COMT, APOE, RELN, SLC2A6, MAOA, IL6, IL1R1
